Disease: agammaglobulinemia
Species: Rattus norvegicus
Database: Rat Genome Database disease ontology annotations
Description: A B cell deficiency that is caused by a reduction in all types of gamma globulins.
Identifier: DOID:2583
Synonyms: agammaglobulinemias; hypogammaglobulinemia; hypogammaglobulinemias; mu heavy chain deficiency
Parent terms: is a monogenic disease; is a lymphoproliferative syndrome; is a B cell deficiency; is a blood protein disease
Child terms with annotated genes: agammaglobulinemia 4 (1); isolated growth hormone deficiency type III (1); immunodeficiency 100 (1); neurodevelopmental disorder with hypotonia, poor growth, dysmorphic facies, and agammaglobulinemia (1); agammaglobulinemia 5 (1); agammaglobulinemia 1 (1); agammaglobulinemia 3 (1); agammaglobulinemia 6 (1); agammaglobulinemia 7 (1); agammaglobulinemia 9 (1); agammaglobulinemia 10 (1); autosomal recessive osteopetrosis 7 (1); immunodeficiency 59 (1); common variable immunodeficiency (33); X-linked agammaglobulinemia (3); adenosine deaminase deficiency (5); X-Linked Hypogammaglobulinemia (1); Agammaglobulinemia 8 (1)
Evidence codes: ISO sequence orthology

Genes annotated directly (10):
- Btk (Bruton tyrosine kinase): ISO from ClinVar PMID:11438999; ISO from CTD PMID:15142874 | susceptibility, ISO PMID:8162018
- Cd19 (CD19 molecule): ISO from CTD PMID:16672701
- Lrrc8a (leucine rich repeat containing 8 VRAC subunit A): ISO from CTD; ISO PMID:14660746
- Cd79b (CD79b molecule): ISO from CTD
- Cd79a (CD79a molecule): ISO from CTD
- Blnk (B-cell linker): ISO from CTD | susceptibility, ISO PMID:10583958
- Card11 (caspase recruitment domain family, member 11): ISO from ClinVar PMID:23027925
- Tcf3 (transcription factor 3): ISO from CTD
- Coa8 (cytochrome c oxidase assembly factor 8): ISO from ClinVar PMID:25175347
- Spi1 (Spi-1 proto-oncogene): ISO from ClinVar PMID:25741868

Further genes annotated to more specific terms (44):
Acvrl1, Ada, Cd40lg, Cd81, Cr2, Crb2, Dclre1c, Fcgr2a, Hyou1, Icos, Ikbkg, Ikzf1, Il21, Il21r, Irf2bp2, Jak3, Lrba, Mbl2, Ms4a1, Myo9a, Nbn, Nfkb1, Nfkb2, Nfkbid, Oas1a,
Pecam1, Pik3ca, Pik3r1, Prkcd, Rag1, Rag2, Ret, Rhog, RT1-Bb, Sash3, Sec61a1, Sel1l, Sh3kbp1, Slc39a7, Tnfrsf11a, Tnfrsf13b, Tnfrsf13c, Tnfsf12, Ttc7a
